Compound: clemastine
Species: Homo sapiens
Database: DSigDB
Evidence: approved drug, ChEMBL activity

Targets (7):
- CYP1A2 (cytochrome P450 family 1 subfamily A member 2)
- CYP2C19 (cytochrome P450 family 2 subfamily C member 19): AC50 6309.57 nM; Potency 6309.6 nM; Potency 15848.9 nM; AC50 15848.9 nM
- CYP2C9 (cytochrome P450 family 2 subfamily C member 9)
- CYP2D6 (cytochrome P450 family 2 subfamily D member 6 (gene/pseudogene)): Potency 2511.9 nM; Potency 794.3 nM; AC50 2511.89 nM; AC50 794.33 nM
- CYP3A4 (cytochrome P450 family 3 subfamily A member 4): AC50 2511.89 nM; Potency 10000.0 nM; Potency 2511.9 nM; AC50 10000.0 nM
- THPO (thrombopoietin): Potency 10000.0 nM
- TP53 (tumor protein p53): Potency 12589.3 nM
